phytol metabolic process
Bos taurus, Gene Ontology annotations

The chemical reactions and pathways involving phytol, (2E,7R,11R)-3,7,11,15-tetramethylhexadec-2-en-1-ol.

Identifier: GO:0033306
Synonyms: phytol metabolism
Parent terms: is a diterpenoid metabolic process; is a primary alcohol metabolic process; is a fatty alcohol metabolic process
Aspect: biological process
Evidence codes: IEA electronic annotation

Genes annotated directly (1):
- ALDH3A2 (aldehyde dehydrogenase 3 family member A2): involved in, IEA
